Organism: Arabidopsis thaliana
Source: Gene Ontology annotations
Aspect: biological process
Evidence codes: IBA biological aspect of ancestor

Genes annotated directly (1):
- EMB1789 (CCCH-type zinc finger family protein): involved in, IBA

Further genes annotated to more specific terms (12):
AT1G43770, AT2G03500, AT3G02890, AT4G11560, AT4G17850, AT5G08005, AT5G16680, AT5G61090, AT5G61100, AT5G61110, AT5G61120, CPL2

GO term: negative regulation of DNA-templated transcription, elongation
Any process that stops, prevents, or reduces the frequency, rate or extent of transcription elongation, the extension of an RNA molecule after transcription initiation and promoter clearance by the addition of ribonucleotides catalyzed by a DNA-dependent RNA polymerase.
Identifier: GO:0032785
Synonyms: negative regulation of DNA-dependent transcription, elongation; negative regulation of transcription elongation, DNA-dependent
Parent terms: is a regulation of DNA-templated transcription elongation; is a negative regulation of DNA-templated transcription
Regulates: negatively regulates DNA-templated transcription elongation
Child terms with annotated genes: negative regulation of transcription elongation by RNA polymerase II (12)
